Organism: Homo sapiens
Source: GenCC gene-disease validity submissions

Genes (1):
- CADM3 (cell adhesion molecule 3): moderate (autosomal dominant, Ambry Genetics); limited (autosomal dominant, Illumina) PMID:17724124 PMID:19036974; strong (autosomal dominant, Labcorp Genetics (formerly Invitae)) PMID:33889941; moderate (autosomal dominant, ClinGen) PMID:33889941 PMID:37196599

Disease: Charcot-Marie-Tooth disease, axonal, type 2FF
Identifier: MONDO:0030433
